Gene list: HP_SWAN_NECK_LIKE_DEFORMITIES_OF_THE_FINGERS
Species: Homo sapiens
Database: MSigDB 2026.2.Hs, Human Phenotype Ontology
Description: Swan neck-like deformities of the fingers. A swan neck deformity describes a finger with a hyperextended PIP joint and a flexed DIP joint. The most common cause for a swan neck-like deformity is a disruption of the end of the extensor tendon. Conditions that loosen the PIP joint and allow it to hyperextend, for example conditions that weaken the volar plate, can produce a swan neck deformity of the finger. One example is rheumatoid arthritis. Another cause are conditions that tighten up the small (intrinsic) muscles of the hand and fingers, for example hand trauma or nerve disorders, such as cerebral palsy, Parkinson's disease, or stroke. [https://orcid.org/0000-0002-0736-9199]
Exact source: HP:0006150

Members (10):
- NFKBIL1 (NFKB inhibitor like 1)
- SACS (sacsin molecular chaperone)
- CD244 (CD244 molecule)
- COL1A1 (collagen type I alpha 1 chain)
- PEX5 (peroxisomal biogenesis factor 5)
- IL10 (interleukin 10)
- SLC22A4 (solute carrier family 22 member 4)
- COL1A2 (collagen type I alpha 2 chain)
- CIITA (class II major histocompatibility complex transactivator)
- PCDHGC4 (protocadherin gamma subfamily C, 4)
